Organism: Homo sapiens
Source: Harmonizome
Gene-disease associations curated from genetic association studies

FOXP2 (articulation disorders; disorders; disease cluster belonging to disease group unknown (Genetic Association Database))
MEN1, RET (multiple endocrine neoplasia)
CFH, MBL2, TNF (systemic inflam response synd; systemic inflammatory response syndrome; disease cluster belonging to disease group immune (Genetic Association Database))
BRCA1, BRCA2 (breast neoplasms; neoplastic syndromes, hereditary; ovarian neoplasms; disease cluster belonging to disease group cancer (Genetic Association Database))
F2, F5, MTHFR (pre-eclampsia; pregnancy complications, hematologic; disease cluster belonging to disease group reproduction (Genetic Association Database))
FAS, FASLG (carcinoma, hepatocellular; hepatitis b; hepatitis c, chronic; lcc - liver cell carcinoma; disease cluster belonging to disease group cancer (Genetic Association Database))
TP53 (mucosa-associated lymphoid tissue lymphoma; A non-Hodgkin lymphoma that has_material_basis_in mucosal tissue involved in antibody production. (Human Disease Ontology, DOID_0050909))
PON1 (chronic symptoms in pesticide-exposed workers; disease cluster belonging to disease group metabolic (Genetic Association Database))
MPO, OGG1 (lung cancer risk; disease cluster belonging to disease group cancer (Genetic Association Database))
ENPP1 (cholesterol; diabetes, type 2; insulin; glucose; insulin resistance; pc-1 protein content; systolic blood pressure; disease cluster belonging to disease group metabolic (Genetic Association Database))
ACADM (mcadd (medium chain acyl-coa hydrhydrogenase defin; disease cluster belonging to disease group other (Genetic Association Database))
HFE (hemochromatosis; dermatomyositis; juvenile arthritis; polymyositis; disease cluster belonging to disease group metabolic (Genetic Association Database))
TP53 (squamous cell carcinoma of the esophagus; disease cluster belonging to disease group cancer (Genetic Association Database))
CETP (low cetp activity; disease cluster belonging to disease group other (Genetic Association Database))
IL23R, NOD2 (constriction, pathologic; crohn disease; crohn's disease; intestinal fistula; intestinal obstruction; disease cluster belonging to disease group unknown (Genetic Association Database))
SERPINE2 (asthenia; pulmonary disease, chronic obstructive; disease cluster belonging to disease group unknown (Genetic Association Database))
FBXW7, NOTCH1 (lymphoma, t-cell; precursor t-cell lymphoblastic leukemia-lymphoma; disease cluster belonging to disease group cancer (Genetic Association Database))
F2, MTHFR (abortion, habitual; infertility; thrombophilia; disease cluster belonging to disease group reproduction (Genetic Association Database))
PON1 (paraoxonase activity; disease cluster belonging to disease group normalvariation (Genetic Association Database))
TP53 (cholecystitis; gallbladder neoplasm; gallbladder neoplasms; disease cluster belonging to disease group cancer (Genetic Association Database))
ADRB1 (cardiovascular diseases; diabetic nephropathies; diabetic nephropathy; disease cluster belonging to disease group cardiovascular (Genetic Association Database))
EGFR (adenocarcinoma; lung neoplasms; neoplasm metastasis; disease cluster belonging to disease group cancer (Genetic Association Database))
ACAN (ache, low back; intervertebral disk displacement; low back pain; occupational diseases; disease cluster belonging to disease group other (Genetic Association Database))
BRCA1 (breast neoplasms; carcinoma, ductal, breast; disease cluster belonging to disease group cancer (Genetic Association Database))
IL10 (pneumococcal septic shock; disease cluster belonging to disease group other (Genetic Association Database))
ABO, SELP (soluble levels of adhesion molecules; disease cluster belonging to disease group hematological (Genetic Association Database))
GCGR (central adiposity; disease cluster belonging to disease group metabolic (Genetic Association Database))
ACE (ace concentration and blood pressure; disease cluster belonging to disease group cardiovascular (Genetic Association Database))
ATM, ERCC2, GSTP1, SOD2, TGFB1, XRCC1 (breast neoplasms; fibrosis; mammary neoplasms; disease cluster belonging to disease group cancer (Genetic Association Database))
ACSM3 (cholesterol; insulin; obesity; blood pressure; disease cluster belonging to disease group metabolic (Genetic Association Database))

Collection: GAD Gene-Disease Associations
